Gene list: LARGE INTESTINE CANCER
Species: Homo sapiens
Database: Enrichr library Jensen DISEASES Experimental 2025
Set type: genes associated with a disease
Resource: http://diseases.jensenlab.org/

Genes (10):
DMPK, DMWD, FBXO46, FOXA3, IRF2BP1, MYPOP, NANOS2, RSPH6A, SIX5, SYMPK
